Organism: Homo sapiens
Source: Alliance of Genome Resources disease annotations
Evidence codes: IAGP association of genotype and phenotype

Associated genes (1):
- SEMA4A (semaphorin 4A): implicated, IAGP

Disease: cone-rod dystrophy 10
A cone-rod dystrophy that has material basis in compound heterozygous mutation in the SEMA4A gene on chromosome 1q22.
Identifier: DOID:0111017
Synonyms: CORD10
Parent terms: is a cone-rod dystrophy; is a retinitis pigmentosa
